GO term: nucleotide-excision repair, DNA damage recognition
Species: Canis lupus familiaris
Database: Gene Ontology annotations
Description: The identification of lesions in DNA, such as pyrimidine-dimers, intrastrand cross-links, and bulky adducts. The wide range of substrate specificity suggests the repair complex recognizes distortions in the DNA helix.
Identifier: GO:0000715
Parent terms: is a chromosome organization; part of nucleotide-excision repair
Aspect: biological process
Evidence codes: IBA biological aspect of ancestor; IEA electronic annotation

Genes annotated directly (1):
- XPA (XPA, DNA damage recognition and repair factor): involved in, IBA; IEA
